# ferrous iron binding

Organism: Mus musculus
Source: Gene Ontology annotations
Aspect: molecular function
Evidence codes: IBA biological aspect of ancestor; IDA direct assay; IEA electronic annotation; ISO sequence orthology; ISS sequence or structural similarity

Binding to a ferrous iron ion, Fe(II).

Genes annotated directly (8):
- Fth1 (ferritin heavy polypeptide 1): enables, IBA; ISO
- Phyh (phytanoyl-CoA hydroxylase): enables, IEA; ISO
- Trf (transferrin): enables, IEA; ISO
- Cdo1 (cysteine dioxygenase 1, cytosolic): enables, IDA PMID:16492780; IBA; ISO; IEA
- Fxn (frataxin): enables, IBA; IEA; ISO
- Iscu (iron-sulfur cluster assembly enzyme): enables, IBA; IEA; ISO
- Dph3 (diphthamine biosynthesis 3): enables, ISS
- Alkbh3 (alkB homolog 3, alpha-ketoglutarate-dependent dioxygenase): enables, ISS; ISO

Genes annotated directly: enables, ISO (5):
- Snca (synuclein, alpha)
- Urod (uroporphyrinogen decarboxylase)
- Plod1 (procollagen-lysine, 2-oxoglutarate 5-dioxygenase 1)
- Nt5e (5' nucleotidase, ecto)
- Th (tyrosine hydroxylase)

Genes annotated directly: enables, ISS; IEA; ISO (4):
Tet2 Hif1an Haao Fto

Genes annotated directly: enables, IBA (6):
Egln3, Fthl17b, Fthl17c, Fthl17e, Ftl1, Ftmt

Genes annotated directly: enables, ISS; IBA; IEA; ISO (6):
- Acp5 (acid phosphatase 5, tartrate resistant)
- Egln2 (egl-9 family hypoxia-inducible factor 2)
- Egln1 (egl-9 family hypoxia-inducible factor 1)
- Alkbh1 (alkB homolog 1, histone H2A dioxygenase)
- Alkbh2 (alkB homolog 2, alpha-ketoglutarate-dependent dioxygenase)
- Dnajc24 (DnaJ heat shock protein family (Hsp40) member C24)

Identifier: GO:0008198
Parent terms: is a iron ion binding
